# KMS-18

Organism: Homo sapiens
Source: Enrichr library DepMap WG CRISPR Screens Broad CellLines 2019
Set type: genes whose CRISPR knockout reduces the fitness of a cancer cell line
Resource: https://depmap.org/

Genes (493):
DCAF15, MRPL23, PTP4A3, DPM1, MPZL1, ALG8, MOK, WBP1L, BRPF1, PTAR1, TEAD4, UAP1, LUC7L2, SCYL1, FECH, PTMA, POLQ, ARID1A, CDK8, MED24, VAPA, COA5, PIK3CA, JAGN1, MED15,
LCE1E, MARCHF5, VCPIP1, ZNF696, CDK13, OS9, PRAMEF17, LRRC24, MAPK15, CLCC1, TADA2B, DET1, AGPAT1, COMMD5, UPF3A, GOLGA8N, TCF3, MTA2, DNAJB11, MYB, PAICS, AGO2, VDAC1, ROCK1, NBPF15,
XBP1, DDN, ZFAT, ATP5MC1, MAPK14, CDRT15P3, ADNP, MEN1, PDCD2L, ATP5PO, POTEI, UCK1, NAPRT, UBE4B, ARF6, SH3GL1, COG7, CLPS, PFDN4, BRD8, EPC2, ABCG1, LY6K, E2F3, USP17L5,
NTF3, GOLGA6L6, SDHAF1, PIP5K1A, MTHFD1, GML, TG, DNAJC3, NUP50, NIPAL2, TSNARE1, MEF2C, CERCAM, TWF1, DHFR2, SMG8, MINDY2, NDUFS1, UMPS, OPA1, DENND3, KCNQ3, DNAJA1, NSD1, DLD,
TRPM2, BPNT1, NMNAT1, GFPT1, NLRP13, IMPA2, ARID2, PNISR, TTC14, S100A11, IRF4, MAF1, OR4A5, GLG1, GPAA1, CYB5B, LCE3A, SLC16A5, ELOA, WASHC5, HS6ST1, EFR3A, CAB39, PEX1, MEX3A,
UROS, NPIPB6, PRKAA1, EEF1E1, B3GALT6, CR1L, RER1, PTDSS1, ARHGAP39, DOT1L, FPGS, HAX1, KIF20A, VPS39, TMEM97, RAB14, ALG9, SLC25A22, VPS16, UBE2J2, H2BC21, GNPNAT1, STT3A, TPM4, ENKD1,
MBD2, ATP2C1, BRAT1, CBLN1, ST3GAL1, AIF1L, GSDMD, C16orf46, H4C15, POTEF, PEX7, TGFBRAP1, SREBF2, HSPA8, TAF12, PIGO, USE1, NUP37, SLX9, HERPUD1, PI4KB, POLE3, SNX5, OC90, LIAS,
OGDH, AAAS, NAMPT, NAGLU, RELA, SYNCRIP, FCGR1BP, ADGRB1, SPRR2G, FOXH1, SYT15, SMARCA5, NPIPB5, IMPDH1, ITPK1, COQ7, TMEM167A, EXT1, ZC3H3, UQCC2, MICOS13, PITPNB, GET4, MBNL1, CYP4F2,
SLC52A2, FLVCR1, FGFR3, CAMLG, UXS1, H3-5, PPP6R2, IRS2, HTRA2, CHKA, VPS8, ATXN7L3, METTL15, BCL2, PLXNA2, ANKS6, FBXW11, TADA1, TFAP4, COG6, COX6A1, TBC1D29P, HDAC2, CLEC18B, TMED10,
CEP55, FLII, MTSS1, ACD, ACTG1, VPS54, LARP1, CMIP, SYT2, VPS45, GPIHBP1, GOLGA6L10, TREML2, SLC4A5, H2AC14, ARL8B, ZNF335, CCNC, DUSP22, PLCG1, FAR1, LYPD2, ZNF133, MED23, NPIPA5,
OR51I2, ZNF273, CEP97, KRTAP9-2, GON4L, FBXO7, C8orf82, SHARPIN, HSD17B4, OR8A1, HLA-A, SLC2A1, CERS2, FLI1, PPIAL4D, IKZF3, ELOVL2, RFFL, TYMS, VKORC1L1, MARCHF6, PLEC, PARP10, GABPB2, FURIN,
NFKB1, ZCWPW2, CAD, PMM2, PHETA2, PRDM1, LIPT1, AZIN1, SUPT20H, ZC3H11A, ELOVL1, FRG2C, HSP90AB1, FITM2, MT2A, EGLN2, STXBP1, ARID3A, SET, NFKBIB, FDX1, OR1E2, ACTR5, ACLY, OST4,
TSC22D2, ZFTRAF1, CA5A, EPC1, C8orf33, OVOL2, PDCD6IP, ECT2L, EXOC2, CHUK, PEX26, PPIAL4G, KLF7, ATP5MG, RC3H1, DDI2, NDUFB9, DPPA2, OR4S1, KHDRBS3, CS, DLST, TRAPPC9, PLEKHN1, IGF1R,
WASHC3, RNF139, PEDS1, MROH1, TMEM64, PPCDC, ARHGEF5, AUP1, KHDC4, DNAAF11, TMEM69, CBFB, RFX5, SPTSSA, PFAS, FBXL6, LIN52, PAPSS1, MUC20, MPDU1, ADCY8, CARM1, ELOF1, CDC50A, EPHA5,
CCR2, ATIC, C19orf25, H2BC18, STK11, NDUFS3, DNAJB6, AKT2, PPP6R3, ANP32E, FBXO11, ASB3, BEND3, IKBKB, DPM3, CREBBP, UBE2Q1, KRTAP19-3, UBE2J1, CTAGE9, DMXL1, NUP58, MRPS28, RELB, LYRM2,
SLC33A2, SYVN1, TYW1B, VPS52, MAPKAP1, SMIM11, SEC23B, PTTG1, RAB7A, ATP8B2, CHCHD3, RHPN1, EXT2, CLPB, IRF2, BBLN, RHOA, GPHRA, ZNF623, SLBP, CCND2, DTHD1, SLAMF9, ZC3HC1, TAF5L,
KBTBD2, RAB1B, LCMT1, CYRIB, ATP1B3, LCE2A, PEX6, H2AC18, KLHDC8A, MTRNR2L1, TBP, TIPARP, GSDMC, CEPT1, CPD, GTF3C3, FAM219A, MSRB1, CTDNEP1, ZNF506, TRIM49C, GRINA, DCDC2, CHD7, SCRT1,
CCN4, ALG12, RARRES2, SNX18, RPL26L1, OR7G2, RBM33, ARMC5, HYDIN, CNPY2, ASF1B, C8orf76, REEP4, FBXO42, AHCYL1, SUPT7L, FAM120A2P, OR2A1, MEAF6, DCAF6, ARHGAP45, SMAD7, LIG3, FOXL2, EIPR1,
SLC20A2, GCNT2, ATP6V0D1, GART, MRPL37, UBE2G2, NFKB2, SPDYE1, PTP4A1, TAF6L, CCDC6, NDUFB3, EMC6, MIGA2, COX11, RPRD2, RHBDF1, SLC4A7, ZNF679, TTC7A, H2BC3, CDC42SE1, FAM135B, SLC35G6, RPP25L,
ADSS2, ZNF592, DNAAF5, YWHAZ, CYP4F11, TRIM48, OSBPL11, SNRPB2, OR10C1, KRTAP10-9, POU2AF1, NFKBIA, RPS10, H3C2, SLURP1, SLC9A3, LAMC2, RBSN
